# Human papillomavirus type 40 early protein (gene: E2)

Organism: Homo sapiens
Source: Enrichr library Virus-Host PPI P-HIPSTer 2020
Set type: human proteins that interact, or are predicted to interact, with a virus or viral protein
Resource: http://phipster.org/

Genes (125):
ACYP2, ALYREF, APP, ARHGEF4, ARRB2, ATM, B2M, BAG3, BCL6, BRCA1, CD8A, CDK2, CELF1, CELF2, CELF6, CPEB2, CSNK2A1, CTNNB1, CUTA, DND1, DYNLL1, EEF1G, EGFR, EIF3G, ELAVL1,
EWSR1, FHL2, FN1, FUBP1, GABARAP, GRB2, GSK3B, HNRNPA0, HNRNPA1, HNRNPA2B1, HNRNPA3, HNRNPC, HNRNPD, HNRNPH2, HNRNPK, HNRNPR, HSP90AA1, HSPA5, LARP7, LILRB1, LILRB2, LRRK2, MIF, MSN, NOL8,
NONO, NPM1, NTRK1, NUCLEOLIN, PABPC1, PABPC4, PCBP1, PFAS, PPARGC1A, PSPC1, PTBP1, PTBP2, PTBP3, RAVER1, RBM10, RBM12, RBM20, RBM25, RBM39, RBM4, RBM44, RBM8A, RBMS1, RBMY1A1, RBMY1E,
RCAN1, RNPS1, RPL24, RPS20, SART3, SBDS, SCAF4, SF3B4, SF3B6, SFN, SFPQ, SNRPB2, SP1, SPEN, SRC, SREK1, SRRT, SRSF1, SRSF10, SRSF12, SRSF2, SRSF5, SRSF6, SSB, STAT1,
STAT3, SUMO2, SUPT5H, SYNCRIP, SYNJ1, SYVN1, TARS1, TIAL1, TP53, TRIB3, TRIM28, TRMT2A, TTN, U2AF2, UBD, USP5, VARS1, VCAM1, YWHAB, YWHAE, YWHAG, YWHAH, YWHAQ, YWHAZ, YY1
